# TG(18:0/22:4(7Z,10Z,13Z,16Z)/22:2(13Z,16Z))

Organism: Homo sapiens
Source: Harmonizome dataset HMDB Metabolites of Enzymes
Set type: metabolite
Association: protein-metabolite associations by manual literature curation
Measurement: association by literature curation

Genes (34):
- APOA4 (apolipoprotein A4)
- APOC3 (apolipoprotein C3)
- CPT1B (carnitine palmitoyltransferase 1B)
- PLB1 (phospholipase B1)
- PNLIPRP1 (pancreatic lipase related protein 1)
- LIPC (lipase C, hepatic type)
- LIPF (lipase F, gastric type)
- DGAT1 (diacylglycerol O-acyltransferase 1)
- CPT2 (carnitine palmitoyltransferase 2)
- P4HB (prolyl 4-hydroxylase subunit beta)
- MTTP (microsomal triglyceride transfer protein)
- PNLIP (pancreatic lipase)
- MOGAT3 (monoacylglycerol O-acyltransferase 3)
- MOGAT2 (monoacylglycerol O-acyltransferase 2)
- PNPLA4 (patatin like domain 4, phospholipase and triacylglycerol lipase)
- SLC27A1 (solute carrier family 27 member 1)
- CETP (cholesteryl ester transfer protein)
- MGLL (monoglyceride lipase)
- APOE (apolipoprotein E)
- LIPE (lipase E, hormone sensitive type)
- LIPA (lipase A, lysosomal acid type)
- APOA1 (apolipoprotein A1)
- PNLIPRP2 (pancreatic lipase related protein 2 (gene/pseudogene))
- DGAT2 (diacylglycerol O-acyltransferase 2)
- APOA5 (apolipoprotein A5)
- CES1 (carboxylesterase 1)
- PNPLA3 (patatin like domain 3, 1-acylglycerol-3-phosphate O-acyltransferase)
- CEL (carboxyl ester lipase)
- APOB (apolipoprotein B)
- LPL (lipoprotein lipase)
- CPT1A (carnitine palmitoyltransferase 1A)
- CD36 (CD36 molecule (CD36 blood group))
- MOGAT1 (monoacylglycerol O-acyltransferase 1)
- LIPG (lipase G, endothelial type)

Link: http://www.hmdb.ca/metabolites/HMDB45252
